Organism: Homo sapiens
Source: Enrichr library GO Biological Process 2026
Set type: genes annotated to a Gene Ontology biological process
Resource: http://www.geneontology.org/

Genes (18):
- APOC1 (apolipoprotein C1)
- APOC2 (apolipoprotein C2)
- APOC3 (apolipoprotein C3)
- BRCA1 (BRCA1 DNA repair associated)
- CCDC3 (coiled-coil domain containing 3)
- CYP2D6 (cytochrome P450 family 2 subfamily D member 6 (gene/pseudogene))
- ETFRF1 (electron transfer flavoprotein regulatory factor 1)
- IL1B (interleukin 1 beta)
- MMP3 (matrix metallopeptidase 3)
- PAX2 (paired box 2)
- PINK1 (PTEN induced kinase 1)
- PLIN5 (perilipin 5)
- PRKN (parkin RBR E3 ubiquitin protein ligase)
- SIRT2 (sirtuin 2)
- SIRT5 (sirtuin 5)
- TFAP2A (transcription factor AP-2 alpha)
- TRAP1 (TNF receptor associated protein 1)
- ZDHHC7 (zDHHC palmitoyltransferase 7)

Gene list: Negative Regulation of Metabolic Process (GO:0009892)
